mitochondrial morphology: abnormal (glycerol)
Saccharomyces cerevisiae S288C, Saccharomyces Genome Database phenotype annotations

Parent terms: is a mitochondrial morphology: abnormal

Genes whose perturbation gives this phenotype (1):
- AIM24 (Aim24p): null, classical genetics, nonfermentable carbon source, mitochondria are giant and organization of the inner membrane is disrupted PMID:24714493
